regulation of response to reactive oxygen species
Caenorhabditis elegans, Gene Ontology annotations

Any process that modulates the frequency, rate or extent of response to reactive oxygen species.

Identifier: GO:1901031
Synonyms: regulation of response to active oxygen species; regulation of response to AOS; regulation of response to reactive oxidative species; regulation of response to reactive oxygen intermediate; regulation of response to ROI; regulation of response to ROS
Parent terms: is a regulation of response to oxidative stress
Regulates: regulates response to reactive oxygen species
Aspect: biological process
Evidence codes: IEA electronic annotation; IMP mutant phenotype

Genes annotated directly (2):
- sesn-1 (Sestrin homolog): involved in, IEA
- daf-2 (Insulin-like receptor subunit beta;Protein kinase domain-containing protein;receptor protein-tyrosine kinase): involved in, IMP PMID:12399591
